Organism: Rattus norvegicus
Source: Gene Ontology annotations
Aspect: molecular function
Evidence codes: ISO sequence orthology; ISS sequence or structural similarity

Genes annotated directly (1):
- Slc6a18 (solute carrier family 6 member 18): enables, ISS; ISO

GO term: neutral L-amino acid:sodium:chloride symporter activity
Enables the transfer of a solute or solutes from one side of a membrane to the other according to the reaction: neutral L-amino acid(out) + Na+(out) + Cl-(out) = neutral L-amino acid(in) + Na+(in)+ Cl-(in).
Identifier: GO:0140931
Synonyms: neutral amino acid:sodium:chloride symporter activity
Parent terms: is a amino acid:sodium symporter activity; is a neutral L-amino acid transmembrane transporter activity; is a sodium:chloride symporter activity
